microRNA set: TOE1
Species: Homo sapiens
Database: miEAA, miRTarBase mature

microRNAs (2):
hsa-miR-320a-3p, hsa-let-7b-5p
